Organism: Homo sapiens
Source: GeneSigDB
Tissue: Leukemia
Study organism: Human
Platform: affy_U133Plus2
Source paper: PMID 20459861, TableS11

Genes (52):
- ABCF2 (ATP binding cassette subfamily F member 2)
- ABTB2 (ankyrin repeat and BTB domain containing 2)
- AC000120.8
- AP2A2 (adaptor related protein complex 2 subunit alpha 2)
- APBB1 (amyloid beta precursor protein binding family B member 1)
- APOA4 (apolipoprotein A4)
- APOC4 (apolipoprotein C4)
- APOL2 (apolipoprotein L2)
- ATOSB (atos homolog B)
- BIRC7 (baculoviral IAP repeat containing 7)
- CD164 (CD164 molecule)
- CDC27 (cell division cycle 27)
- CLCN1 (chloride voltage-gated channel 1)
- DIAPH1 (diaphanous related formin 1)
- DNASE2 (deoxyribonuclease 2, lysosomal)
- DPYD (dihydropyrimidine dehydrogenase)
- ESRRA (estrogen related receptor alpha)
- FAM13A (family with sequence similarity 13 member A)
- FBXO31 (F-box protein 31)
- FKBP11 (FKBP prolyl isomerase 11)
- GAS2 (growth arrest specific 2)
- HP (haptoglobin)
- IL7R (interleukin 7 receptor)
- INTS13 (integrator complex subunit 13)
- LCT (lactase)
- LGALS8 (galectin 8)
- LILRA3 (leukocyte immunoglobulin like receptor A3)
- MALT1 (MALT1 paracaspase)
- MMP11 (matrix metallopeptidase 11)
- NFIX (nuclear factor I X)
- NPEPPS (aminopeptidase puromycin sensitive)
- ORAI2 (ORAI calcium release-activated calcium modulator 2)
- PDCD6IP (programmed cell death 6 interacting protein)
- PLAC8 (placenta associated 8)
- PLXNA1 (plexin A1)
- PSMB5 (proteasome 20S subunit beta 5)
- REPIN1 (replication initiator 1)
- RP11-872D17.8
- SACM1L (SAC1 like phosphatidylinositide phosphatase)
- SEMA3F (semaphorin 3F)
- SLC22A7 (solute carrier family 22 member 7)
- SLC24A3 (solute carrier family 24 member 3)
- SLC29A1 (solute carrier family 29 member 1 (Augustine blood group))
- SLC48A1 (solute carrier family 48 member 1)
- SLIT1 (slit guidance ligand 1)
- SMARCE1P2 (SMARCE1 pseudogene 2)
- TMOD1 (tropomodulin 1)
- TNS4 (tensin 4)
- TRA2A (transformer 2 alpha homolog)
- UBQLN4 (ubiquilin 4)
- Y_RNA
- ZC3H11A (zinc finger CCCH-type containing 11A)

Signature: Leukemia_Cleaver10_57genes
Table S1: 57 Probesets used for outcome prediction modeling in the training cohort
